STAT1 (signal transducer and activator of transcription 1)
Homo sapiens, ChEA3 tissue library, breast

Content: genes co-expressed with the factor in samples of this tissue

Co-expressed genes (300):
PARP9, OAS3, OAS1, DDX60, DTX3L, OAS2, PARP14, IFIH1, IFIT5, IFI44, CMPK2, LAP3, RIGI, ZNFX1, UBE2L6, TAP1, USP18, HELZ2, HERC6, EIF2AK2, TRANK1, IFI6, ADAR, IFI35, SAMD9L,
SAMD9, IFIT1, CXCL11, CXCL9, IFI44L, PLSCR1, EPSTI1, BATF2, SP110, TDRD7, MX1, IFITM1, CCR5, CXCL10, STAT2, ERAP1, XXBAC-BPG181B23.6, GBP5, GBP1, IGKV1D-39, BTN3A3, DDX60L, ADAMDEC1, ISG15, PLAAT4,
IFIT2, IFNB1, IGKV1-33, IDO1, GBP4, APOL2, CD274, IGLV3-19, IGLV8-61, IRF9, ETV7, PSME2, IFNL3, UBD, PSME1, IGHV3-43, TRAFD1, TRIM25, IFNL2, TRAV1-1, IGKV1-27, IGKV1-5, IGHV3-15, AC011816.1, TRAJ1,
IGKV2-28, ATXN7L3B, CH17-224D4.2, CMTR1, GBP2, IGHV4-59, CDC37L1, RSAD2, APOL1, IFIT3, IGHV4-31, CCR2, IGKV1-9, DHX58, IGLV5-48, CXADRP3, HERC5, EFR3A, HLA-DRA, TRIM14, TAP2, IGLV3-21, SAMHD1, IGHV3-30, NMI,
IGLV3-27, RNF213, IGHV3-23, IGKV1-12, IGLV1-40, IGLC2, SCARB2, RTP4, MX2, PLEKHF2, IGHV3-65, PSMB9, XAF1, ZC3HAV1, IGKV3-20, IGHG1, LAMP3, IGHV3-11, GBP3, SLAMF8, IGLV3-1, IGHV4-39, IGKV1D-13, GZMK, IGHJ5,
IGKV3-15, CH17-224D4.1, XXBAC-BPG246D15.9, IGKV4-1, IGKV2-24, IFNL1, IGHV3-7, TFEC, RP11-248C1.3, IGHV3-74, IGHV4-4, FPR3, EEIG2, IFI27, RNF43, DSCR8, CTD-3057O21.1, HLA-DMB, BST2, IFI30, IFITM3, WWP1, CH17-60O17.5, HLA-DPA1, AC009286.1,
B2M, IRF8, IGLV6-57, ISG20, TRIM69, LIN7A, DCPH1, JAK2, IGLV4-60, TRAJ18, CXCL13, IGHV3-33, DENND2D, CASP7, FTH1P14, RP11-184C23.1, TAF7, SCD, OASL, SP100, SETX, NLRC5, PARP12, SUCO, FCGR3A,
RFX5, CD53, IGKJ3, ANKIB1, CLTC, IGHV3-21, ANKFY1, WARS1, NSF, TBK1, CYBB, H3-3B, KRT8, ABCG2, SPG11, SF3B1, PRKAR1A, PTGES3P1, CALHM6, ERLEC1, USP32, IGHV1-18, IGKC, TRBJ2-6, UGCG,
TRIM21, IGLV4-69, ST8SIA4, SNX10, DPP4, DOCK10, CMTR2, HLA-DRB3, TMEM62, RASSF8, VCAM1, PTPRC, FCGR1A, RGS1, IGLV5-45, AAGAB, GREM1, PLA2G2D, GRB2, GYG1, DYNLL2, EPB41L5, JADE3, MARCHF1, MAP3K2,
IGKV1-39, INTS8, EMC2, GLRA3, RNF13, IGHV3-72, ZBTB33, IRF1, TRIM22, CTSH, OR2I1, IGHV5-51, TRBV23-1, MED13, CD164, PSMB8, CCDC47, SLC15A3, ABCG1, NCKAP1L, CRNKL1, LOC401913, LAP3P2, LGALS9, IL7R,
IGKV1-17, RAP2C, HEXA, IGHV4-28, GRINA, HLA-C, IGHV1-46, NHLRC1, RMND1, CD74, RP11-474N8.9, OS9, HLA-F, STAM2, TRIM26, IGHM, SHFL, TRAJ2, PDCD6, RAC1P9, DMXL2, GCH1, CCR1, APOL3, TRAJ3,
SLC39A6, NOMO3, IGKV2D-29, SMCHD1, PHF11, ZNF248, WDFY1, TMTC2, RAD21, CDYL2, PSMA4, TBC1D9, HPS3, ZNF75D, LYZ, ITGA4, IGLV3-25, TRBJ2-4, ZFYVE26, AFTPH, IGHV4-55, SMARCA5, DOCK2, PCSK2, TRAPPC10
